microRNA set: Autoimmune thyroid disease
Species: Homo sapiens
Database: miEAA, KEGG mature

microRNAs (385):
hsa-miR-3156-5p, hsa-miR-450a-2-3p, hsa-miR-6873-3p, hsa-miR-222-5p, hsa-miR-367-3p, hsa-miR-519d-3p, hsa-miR-1914-3p, hsa-miR-495-5p, hsa-miR-548ax, hsa-miR-320a-3p, hsa-miR-1277-5p, hsa-miR-4510, hsa-miR-4287, hsa-miR-616-3p, hsa-miR-520e-3p, hsa-miR-5006-3p, hsa-miR-3620-3p, hsa-miR-574-5p, hsa-miR-3652, hsa-miR-6842-3p, hsa-miR-3921, hsa-miR-520a-3p, hsa-miR-4302, hsa-miR-6879-3p, hsa-miR-650,
hsa-miR-93-5p, hsa-miR-5584-3p, hsa-miR-21-5p, hsa-miR-302e, hsa-miR-363-3p, hsa-miR-486-5p, hsa-miR-647, hsa-miR-4741, hsa-miR-4472, hsa-miR-6875-3p, hsa-miR-484, hsa-miR-7844-5p, hsa-miR-6829-5p, hsa-miR-6810-5p, hsa-miR-4257, hsa-miR-3148, hsa-miR-6883-5p, hsa-miR-500b-3p, hsa-miR-4665-5p, hsa-miR-1260b, hsa-miR-1306-5p, hsa-miR-937-5p, hsa-miR-148a-3p, hsa-miR-6785-5p, hsa-miR-541-3p,
hsa-miR-6868-3p, hsa-miR-485-3p, hsa-miR-8485, hsa-miR-627-3p, hsa-miR-7160-5p, hsa-miR-3928-3p, hsa-miR-6807-5p, hsa-miR-4455, hsa-miR-520d-3p, hsa-miR-128-3p, hsa-miR-5692a, hsa-miR-5047, hsa-miR-3924, hsa-miR-4697-3p, hsa-miR-654-5p, hsa-miR-4723-3p, hsa-miR-196b-5p, hsa-miR-199a-3p, hsa-miR-30a-3p, hsa-miR-4670-3p, hsa-miR-5195-5p, hsa-miR-3184-5p, hsa-miR-1304-5p, hsa-miR-4743-3p, hsa-miR-6797-5p,
hsa-miR-628-5p, hsa-miR-6855-3p, hsa-miR-6738-5p, hsa-miR-7110-3p, hsa-miR-455-3p, hsa-miR-7107-3p, hsa-miR-6818-3p, hsa-miR-7704, hsa-miR-106b-5p, hsa-miR-106a-5p, hsa-miR-5698, hsa-miR-7849-3p, hsa-miR-92a-1-5p, hsa-miR-6889-5p, hsa-miR-4499, hsa-miR-542-5p, hsa-miR-520c-3p, hsa-miR-329-3p, hsa-miR-7111-5p, hsa-miR-6756-5p, hsa-miR-3183, hsa-let-7i-5p, hsa-miR-136-5p, hsa-miR-22-5p, hsa-miR-6742-5p,
hsa-miR-3915, hsa-miR-3664-5p, hsa-miR-423-5p, hsa-miR-5703, hsa-miR-3611, hsa-miR-6869-5p, hsa-miR-6777-3p, hsa-miR-4645-5p, hsa-miR-302a-3p, hsa-miR-504-5p, hsa-miR-6768-5p, hsa-miR-603, hsa-miR-4755-5p, hsa-miR-6133, hsa-miR-26b-5p, hsa-miR-4652-3p, hsa-miR-302b-3p, hsa-miR-8063, hsa-miR-181a-5p, hsa-miR-767-5p, hsa-miR-8081, hsa-miR-340-5p, hsa-miR-18a-5p, hsa-miR-873-3p, hsa-miR-3612,
hsa-miR-6857-5p, hsa-miR-19b-3p, hsa-miR-34a-5p, hsa-miR-5584-5p, hsa-miR-2467-5p, hsa-miR-4768-5p, hsa-miR-664b-3p, hsa-miR-3672, hsa-miR-1237-3p, hsa-miR-8055, hsa-miR-576-5p, hsa-miR-875-3p, hsa-miR-4524a-3p, hsa-miR-520g-3p, hsa-miR-30d-3p, hsa-miR-6867-5p, hsa-miR-4660, hsa-miR-6766-5p, hsa-miR-1827, hsa-miR-218-5p, hsa-miR-526b-3p, hsa-miR-6798-3p, hsa-miR-6876-3p, hsa-miR-502-5p, hsa-miR-615-3p,
hsa-miR-5011-5p, hsa-miR-519d-5p, hsa-miR-145-5p, hsa-miR-520b-3p, hsa-miR-6792-3p, hsa-miR-190a-3p, hsa-miR-6769b-3p, hsa-miR-497-3p, hsa-miR-339-5p, hsa-miR-6733-3p, hsa-miR-4731-5p, hsa-miR-6764-3p, hsa-miR-10b-3p, hsa-miR-186-3p, hsa-miR-6864-3p, hsa-miR-20a-5p, hsa-miR-194-5p, hsa-miR-8089, hsa-miR-3941, hsa-miR-6511a-5p, hsa-miR-604, hsa-miR-1249-5p, hsa-miR-4434, hsa-miR-330-5p, hsa-miR-6895-3p,
hsa-miR-6128, hsa-miR-1260a, hsa-miR-548ao-5p, hsa-miR-7114-5p, hsa-miR-4689, hsa-miR-518c-5p, hsa-miR-8082, hsa-miR-4496, hsa-miR-7855-5p, hsa-miR-1248, hsa-miR-6817-3p, hsa-miR-23a-3p, hsa-miR-6762-3p, hsa-miR-92a-2-5p, hsa-miR-4772-3p, hsa-miR-4673, hsa-miR-4279, hsa-miR-9-5p, hsa-miR-3156-3p, hsa-miR-503-5p, hsa-miR-4263, hsa-miR-32-5p, hsa-miR-4498, hsa-miR-4516, hsa-miR-152-3p,
hsa-miR-6127, hsa-miR-3191-3p, hsa-miR-3175, hsa-miR-8060, hsa-miR-1250-3p, hsa-miR-383-3p, hsa-miR-6859-3p, hsa-miR-185-5p, hsa-miR-3129-5p, hsa-miR-454-5p, hsa-miR-20b-5p, hsa-miR-6773-3p, hsa-miR-376c-5p, hsa-miR-6761-5p, hsa-miR-5586-3p, hsa-miR-1247-3p, hsa-miR-4329, hsa-miR-216b-3p, hsa-let-7f-5p, hsa-miR-373-3p, hsa-miR-6854-5p, hsa-miR-4685-3p, hsa-miR-1224-5p, hsa-miR-1910-3p, hsa-miR-5010-5p,
hsa-miR-491-5p, hsa-miR-4752, hsa-miR-623, hsa-miR-4710, hsa-miR-6777-5p, hsa-miR-509-3p, hsa-miR-3620-5p, hsa-miR-4723-5p, hsa-miR-4513, hsa-miR-1275, hsa-miR-4534, hsa-miR-362-3p, hsa-miR-6506-5p, hsa-miR-5681a, hsa-miR-296-3p, hsa-miR-1-3p, hsa-miR-25-3p, hsa-miR-6832-3p, hsa-miR-5696, hsa-miR-423-3p, hsa-miR-4430, hsa-miR-9500, hsa-miR-539-3p, hsa-miR-302d-3p, hsa-miR-496,
hsa-miR-3152-3p, hsa-miR-6124, hsa-miR-4691-5p, hsa-miR-589-5p, hsa-miR-888-3p, hsa-miR-335-3p, hsa-miR-92b-3p, hsa-miR-149-5p, hsa-miR-758-3p, hsa-miR-3144-5p, hsa-miR-512-3p, hsa-miR-504-3p, hsa-miR-6796-5p, hsa-miR-6770-5p, hsa-miR-2110, hsa-miR-6750-5p, hsa-miR-141-5p, hsa-miR-326, hsa-miR-6129, hsa-miR-762, hsa-miR-4675, hsa-miR-6077, hsa-miR-4656, hsa-miR-4652-5p, hsa-miR-6833-3p,
hsa-miR-4325, hsa-miR-7156-3p, hsa-miR-21-3p, hsa-miR-4252, hsa-miR-7161-3p, hsa-miR-6858-5p, hsa-miR-148b-3p, hsa-miR-92a-3p, hsa-miR-152-5p, hsa-miR-148a-5p, hsa-miR-4251, hsa-miR-302c-3p, hsa-miR-5194, hsa-miR-6809-3p, hsa-miR-345-5p, hsa-miR-503-3p, hsa-miR-4301, hsa-miR-429, hsa-miR-4531, hsa-miR-211-5p, hsa-let-7c-5p, hsa-miR-149-3p, hsa-miR-27b-3p, hsa-miR-3151-5p, hsa-miR-3681-3p,
hsa-miR-593-3p, hsa-miR-183-5p, hsa-miR-6870-5p, hsa-miR-6844, hsa-miR-8056, hsa-miR-6753-3p, hsa-miR-6734-5p, hsa-miR-199b-3p, hsa-miR-30e-3p, hsa-miR-133b, hsa-miR-17-5p, hsa-miR-637, hsa-miR-143-5p, hsa-miR-19a-3p, hsa-miR-7703, hsa-miR-4447, hsa-miR-548c-3p, hsa-miR-5702, hsa-miR-181c-5p, hsa-miR-4756-3p, hsa-miR-376b-5p, hsa-miR-6845-3p, hsa-miR-520h, hsa-miR-324-3p, hsa-miR-6126,
hsa-miR-2467-3p, hsa-miR-3978, hsa-miR-124-3p, hsa-miR-4493, hsa-miR-335-5p, hsa-miR-5089-5p, hsa-miR-6824-3p, hsa-miR-5001-5p, hsa-miR-130b-5p, hsa-miR-6822-5p, hsa-miR-224-5p, hsa-miR-188-3p, hsa-miR-1587, hsa-miR-3135b, hsa-miR-3691-5p, hsa-miR-4511, hsa-miR-3662, hsa-miR-372-3p, hsa-miR-139-3p, hsa-miR-4525, hsa-miR-216a-3p, hsa-miR-5589-5p, hsa-miR-155-5p, hsa-miR-6732-5p, hsa-miR-1301-3p,
hsa-miR-3191-5p, hsa-miR-936, hsa-miR-6130, hsa-miR-146a-5p, hsa-miR-6800-3p, hsa-miR-204-5p, hsa-miR-619-5p, hsa-miR-605-3p, hsa-miR-10a-5p, hsa-miR-10b-5p, hsa-miR-98-5p, hsa-miR-301a-5p, hsa-miR-4753-3p, hsa-miR-6846-3p, hsa-miR-4653-5p, hsa-miR-146a-3p, hsa-miR-122-5p, hsa-miR-5582-5p, hsa-miR-550b-2-5p, hsa-miR-4522, hsa-miR-301b-5p, hsa-miR-513b-3p, hsa-miR-27a-3p, hsa-miR-1253, hsa-miR-6825-5p,
hsa-miR-4728-5p, hsa-miR-1299, hsa-miR-579-3p, hsa-miR-24-3p, hsa-miR-625-5p, hsa-miR-626, hsa-let-7e-5p, hsa-miR-4492, hsa-miR-153-5p, hsa-miR-124-5p
